Organism: Homo sapiens
Source: miEAA, miRTarBase mature

microRNAs (42):
hsa-miR-1185-5p, hsa-miR-1224-3p, hsa-miR-1260a, hsa-miR-1260b, hsa-miR-1273h-5p, hsa-miR-138-5p, hsa-miR-1468-3p, hsa-miR-149-3p, hsa-miR-214-5p, hsa-miR-216a-5p, hsa-miR-216b-5p, hsa-miR-30b-3p, hsa-miR-30c-1-3p, hsa-miR-30c-2-3p, hsa-miR-3122, hsa-miR-3165, hsa-miR-3689a-3p, hsa-miR-3689b-3p, hsa-miR-3689c, hsa-miR-382-3p, hsa-miR-383-3p, hsa-miR-3913-5p, hsa-miR-4456, hsa-miR-450a-1-3p, hsa-miR-4728-5p,
hsa-miR-605-5p, hsa-miR-6513-5p, hsa-miR-6514-3p, hsa-miR-6779-5p, hsa-miR-6780a-5p, hsa-miR-6785-5p, hsa-miR-6788-5p, hsa-miR-6799-5p, hsa-miR-6811-3p, hsa-miR-6880-5p, hsa-miR-6883-5p, hsa-miR-7106-5p, hsa-miR-7977, hsa-miR-8063, hsa-miR-8071, hsa-miR-877-3p, hsa-miR-887-5p

microRNA set: CAPN7
